long ribs
Mus musculus, Mouse Genome Informatics, Mammalian Phenotype annotations of single-gene genotypes

increased length of the bones forming the bony wall of the chest

Identifier: MP:0004671
Synonyms: increased rib length
Parent terms: is a abnormal rib morphology

Genes whose perturbation gives this phenotype (2):
- Cacna1s (calcium channel, voltage-dependent, L type, alpha 1S subunit): Cacna1s<mdg>/Cacna1s<mdg> PMID:14300095
- Fbn1 (fibrillin 1): Fbn1<Tsk>/Fbn1<+> PMID:176891; Fbn1<tm3Rmz>/Fbn1<tm3Rmz> PMID:16407178
